Organism: Homo sapiens
Source: Harmonizome dataset DisGeNET Gene-Disease Associations
Set type: disease
Association: gene-disease associations curated from genetic association studies
Measurement: genetic association by data aggregation from genome-wide association and other genetic association studies

Genes (52):
- GPX4 (glutathione peroxidase 4)
- ATP11A (ATPase phospholipid transporting 11A)
- PTCH1 (patched 1)
- PTPN22 (protein tyrosine phosphatase non-receptor type 22)
- HAL (histidine ammonia-lyase)
- TNS3 (tensin 3)
- CYP1B1 (cytochrome P450 family 1 subfamily B member 1)
- COLEC10 (collectin subfamily member 10)
- FRMD4A (FERM domain containing 4A)
- SLC6A17 (solute carrier family 6 member 17)
- LPP (LIM domain containing preferred translocation partner in lipoma)
- SPMIP7 (sperm microtubule inner protein 7)
- FOXP1 (forkhead box P1)
- MC1R (melanocortin 1 receptor)
- JDP2 (Jun dimerization protein 2)
- KANK1 (KN motif and ankyrin repeat domains 1)
- CPVL (carboxypeptidase vitellogenic like)
- HERC2 (HECT and RLD domain containing E3 ubiquitin protein ligase 2)
- CASP8 (caspase 8)
- EXO1 (exonuclease 1)
- FLACC1 (flagellum associated containing coiled-coil domains 1)
- RALY (RALY heterogeneous nuclear ribonucleoprotein)
- SCAF1 (SR-related CTD associated factor 1)
- SLC45A2 (solute carrier family 45 member 2)
- BACH2 (BACH transcriptional regulator 2)
- CCDC88B (coiled-coil and HOOK domain protein 88B)
- SMC2 (structural maintenance of chromosomes 2)
- HLA-B (major histocompatibility complex, class I, B)
- TP53 (tumor protein p53)
- RAC1 (Rac family small GTPase 1)
- ZNF365 (zinc finger protein 365)
- UBAC2 (UBA domain containing 2)
- HAUS6 (HAUS augmin like complex subunit 6)
- EFEMP2 (EGF-like fibulin extracellular matrix protein 2)
- TRPS1 (transcriptional repressor GATA binding 1)
- TGM3 (transglutaminase 3)
- CTSS (cathepsin S)
- PADI6 (peptidyl arginine deiminase 6)
- BRCA2 (BRCA2 DNA repair associated)
- IRF4 (interferon regulatory factor 4)
- KRT5 (keratin 5)
- ZBTB7B (zinc finger and BTB domain containing 7B)
- STN1 (STN1 subunit of CST complex)
- RGS22 (regulator of G protein signaling 22)
- RCC2 (regulator of chromosome condensation 2)
- CTNNB1 (catenin beta 1)
- PPARGC1B (PPARG coactivator 1 beta)
- GPR183 (G protein-coupled receptor 183)
- PIK3CA (phosphatidylinositol-4,5-bisphosphate 3-kinase catalytic subunit alpha)
- TYR (tyrosinase)
- CLPTM1L (CLPTM1 like)
- CTSH (cathepsin H)

Set: Basal Cell Neoplasm
Link: https://www.disgenet.org/browser/0/1/0/C0206710
